Organism: Homo sapiens
Source: Harmonizome dataset GeneRIF Biological Term Annotations
Set type: biological term
Association: gene-biological term associations from literature-supported statements describing functions of genes
Measurement: association by literature curation

Genes (7):
TGM3, IGFBP5, KALRN, KRTAP10-1, UTF1, ESR1, FGFR2

Gene set: shaft
